Organism: Homo sapiens
Source: Harmonizome dataset GO Biological Process Annotations 2015
Set type: biological process

Genes (563):
FER, CYBA, NET1, DGAT2, SNCG, RAB12, CCL20, RORC, ADCY4, H2AZ1, SORBS1, FABP1, BGLAP, PPARGC1A, CSF2, SSTR3, IRS1, TRPV1, ZEB1, KAT5, MAX, P2RY11, RAMP3, NFKBIB, ATP2B4,
GNB3, SMYD3, EDNRB, SIPA1, HMGCS1, CDC73, TNIP2, YES1, PIK3R2, MGST1, CTNNA1, SLC2A5, SGMS1, CD36, MAP2K6, AVPR1A, NFKB1, AKT2, PAF1, PCGF2, NLRP3, ICAM1, AXL, MAPK14, CSF3,
P2RX4, COL1A1, ADCY6, COL3A1, TWF2, FZD4, KLF4, BRINP1, SIRT1, GNB2, KLF3, CTR9, ANKRD1, PDE4D, TJP1, GRIK5, PAX6, SSH1, XBP1, LAMTOR1, PDGFC, PDGFRA, AKT1, CPEB4, JUP,
PDGFB, GLP1R, PRKAR1B, CX3CR1, TP53INP1, MMP2, CASP9, CPT1A, NDUFA13, GAS6, IPO5, TRAF6, PKLR, KRT13, INHBA, CSK, COL1A2, KCNQ1, ENPP1, SSTR2, FECH, KCNK4, GBP2, WNT2, MAPK8,
AGAP3, CDK1, TREM2, EGR2, CD40, GFI1, MSX2, PRKACB, PLSCR4, RET, CXCL16, PTPRK, FGR, LAMTOR2, GPD1, APLP1, MAP2K7, TRIM63, CPEB3, OXR1, CYP7A1, KLF11, TLR4, PTK6, AANAT,
ABL1, LCN2, CD86, GLP2R, CYP26A1, LTK, EGR4, OGT, APOBEC1, CAV1, RARG, MYOD1, GNG7, TNF, RPS6KA2, DENND4C, PTK2B, ADCY5, HCN3, HDAC5, EGFR, SREBF1, GATA4, CYP26B1, DPEP1,
RRAGB, EGR1, NFE2L2, ADPRS, ZNF580, NFKBIL1, CPEB1, AQP1, XRCC5, LRP6, TRPC6, PXN, PTK7, LYN, BTK, RHOB, HDAC6, UCP2, APEX1, RUVBL2, IL24, IL10, GHSR, PCK2, PPIF,
PARK7, UBE2B, KLF1, ERN1, CDK2, APOB, SH3BP4, PTGFR, MAP2K4, OSER1, ADD1, HTRA2, ADAM9, C2CD5, CCNB1, SLC26A6, THBS1, TNC, GNRHR, HCK, GSK3A, AKR1C3, DYNAP, AKR1C4, SLIT2,
PRDX3, HDAC9, NR1H3, ALDH1A2, INHBB, IFNG, PRKAA1, COL16A1, MYDGF, WNT6, CALCRL, APRT, FZD7, MLXIPL, GPER1, RPTOR, MYOG, PRKN, CXCL10, PRKAR1A, WNT9B, OR51E2, PRKACG, CEBPE, MSTN,
SLC5A5, DAB2IP, GNG3, LAMTOR5, WNT1, TLR5, CCDC62, NKX6-1, TBC1D4, PTGDR, RYR2, FFAR2, FZD10, SLC8A3, TBX1, SSTR1, RAB8B, GNG8, RAB10, PDXP, RHOQ, CD14, MTUS1, ADCY1, ABL2,
MRC1, IL12B, PTGER2, UMODL1, BCL2L1, ADCY3, PRKAR2A, VAMP2, NR1D1, IRF8, TNFRSF1A, FXN, NOX4, RAD51, GHRHR, RAB31, CRHR2, BRCA1, WDTC1, GNG12, AQP2, KMT2E, RAPGEF1, VCAM1, SELENOS,
PDE4B, ADNP2, PHC1, SERPINF1, SOD2, CRHR1, ARG1, CPS1, STAR, NDOR1, CAMP, CYP11A1, WT1, PLSCR3, KDM6B, CAPN10, ABCA1, BDNF, PAK1, KLF9, ECT2, ANXA1, GCG, E2F1, PCSK9,
PTCH1, TRIB3, ELK1, FBXO32, SOX9, KAT2B, DCPS, KCNC2, PRKCB, TIRAP, AACS, MPV17, CCR5, SLC25A33, EZH2, KCNE1, COL4A1, ETS1, ADCY2, ACOD1, SFTPC, POR, PDK2, PRKCE, DRD5,
NEUROD1, UGT3A2, SOD1, APOE, MMP3, DRD1, SSTR5, GPLD1, ARHGEF2, GNB1, LITAF, CDH1, LPIN1, TH, CACTIN, RRAGC, MEF2C, SFRP1, CPB2, FYN, CEBPB, OSR1, BLK, WNT3A, AQP4,
PLEKHA1, KLF5, SSTR4, ZNF703, IRS2, CERS1, RAB8A, RIPK2, UBR1, ESR1, TESC, BLM, ZNF16, ZNF35, CPEB2, PID1, CD180, SETX, WNT11, RAPGEF2, RXRB, IL18BP, TNFAIP3, USF1, GCGR,
NOD2, ITPR2, LRP8, YWHAG, PPAT, GCK, ADCY8, ADCY7, NOS2, AIF1, CRH, BRINP2, CTNNB1, HCN4, IL1RN, PPARG, TLR2, SOCS1, RRAGA, LBP, COL5A2, MLC1, GNG2, GNG11, RARA,
CMPK2, AQP9, TNFRSF1B, RAB13, PDGFD, CAPN2, SPHK1, NR1H4, PDE3B, STAT6, INSR, CRHBP, CCL2, PDK4, SIRT2, LAMTOR3, SNW1, LCK, WNT3, ACSL6, FOXO1, BRINP3, TFAP4, SLC38A9, UBR2,
LRRK2, PPP3CA, CMA1, AQP8, AKAP9, ADIPOQ, SPIDR, RAP1B, EDN1, PKD2, MT3, PRKCA, MAPK7, STRA8, GNG4, STC1, PRKDC, SLC29A1, SPON2, INPP5K, PDPK1, LAMTOR4, STAT1, BNIP3, MGARP,
PYCARD, WNT8B, IL6, ITGB1, LGALS1, SRC, KLF10, RAP1A, IGFBP5, CFTR, CYP1B1, HMGB2, DDIAS, ZNF277, FOS, PRKACA, PRKAR2B, TSPO, PTGS2, SERPINE1, AICDA, PIK3R1, PRDX5, LEP, SLC6A4,
GPR173, DNMT3A, SHPK, WNT5B, KLF15, HSP90B1, ADCY9, IL15, SRF, AKAP6, CRYGD, PDE2A, RRAGD, ASS1, SLC2A4, OSBPL7, ZNF236, SIN3A, ZC3H12A, WNT10B, EPHA3, WNT5A, APOC3, UGT1A1, NSMF,
SOX4, COL6A1, CXCL8, HOXA2, MYO5A, BAD, RELA, GOT1, MAS1, TGFB1, TNIP3, SLC26A3, SMO, PLAT, AOC1, PAX2, CCL7, GNG13, RACK1, GFPT1, LILRB1, AGTR2, TRAF2, KCNJ11, DNMT3B,
HCN1, GJB6, HCN2, PRKCI, NPTX1, SNCA, KLF2, PARP1, TNFSF4, PLA2G1B, SLC9A1, WNT9A, HOXA1, RORA, NEURL1, GNB4, GNG10, PDK3, CYP17A1, TPM1, DNMT1, PDE3A, ROMO1, DMTN, GNG5,
AKR1C2, MAPK9, EGR3, RYR3, PPARGC1B, MDM2, WNT7B, RAPGEF3, NTRK3, FFAR3, GSTP1, AKR1C1, MAP3K5

Gene list: cellular response to oxygen-containing compound
Any process that results in a change in state or activity of a cell (in terms of movement, secretion, enzyme production, gene expression, etc.) as a result of an oxygen-containing compound stimulus. (Gene Ontology, GO_1901701)
Link: http://amigo.geneontology.org/amigo/term/GO:1901701
